Organism: Homo sapiens
Source: miEAA, NPInter mature

microRNAs (8):
- hsa-miR-342-3p
- hsa-miR-3192-5p
- hsa-miR-485-3p
- hsa-miR-1227-3p
- hsa-miR-92a-2-5p
- hsa-miR-30b-3p
- hsa-miR-127-3p
- hsa-miR-1290

microRNA set: NCOA5
